cellular response to 2,3,7,8-tetrachlorodibenzodioxine
Sus scrofa, Gene Ontology annotations

Any process that results in a change in state or activity of a cell (in terms of movement, secretion, enzyme production, gene expression, etc.) as a result of a 2,3,7,8-tetrachlorodibenzodioxine stimulus.

Identifier: GO:1904613
Synonyms: cellular response to dioxin; cellular response to TCDD
Parent terms: is a cellular response to chemical stimulus; is a response to 2,3,7,8-tetrachlorodibenzodioxine
Aspect: biological process
Evidence codes: IEA electronic annotation

Genes annotated directly (1):
- AHR (aryl hydrocarbon receptor): involved in, IEA
